Organism: Homo sapiens
Source: miEAA, miRPathDB GO Molecular function mature

microRNAs (1):
- hsa-let-7f-2-3p

microRNA set: isoprenoid binding
